# Ganglioside GD3 (d18:1/25:0)

Organism: Homo sapiens
Source: Harmonizome dataset HMDB Metabolites of Enzymes
Set type: metabolite
Association: protein-metabolite associations by manual literature curation
Measurement: association by literature curation

Genes (41):
B3GALT5, B3GNT5, B4GALNT1, CD1A, CD1B, CD1C, CD1D, CD1E, CPTP, GBA2, GBGT1, GLTP, GLTPD2, GM2A, GPAA1, LBP, NPC2, PIGA, PIGB, PIGC, PIGF, PIGG, PIGH, PIGK, PIGL,
PIGM, PIGN, PIGO, PIGP, PIGQ, PIGS, PIGT, PIGU, PIGV, PIGW, PIGX, PIGY, PIGZ, PLEKHA8, PLEKHA8P1, ST8SIA1

Link: http://www.hmdb.ca/metabolites/HMDB04921
